# ICX5608953

Organism: Homo sapiens
Source: Probes & Drugs

Targets (7):
- GRIN1 (glutamate ionotropic receptor NMDA type subunit 1): biochemical pActivity 5.17
- GRIN2A (glutamate ionotropic receptor NMDA type subunit 2A): biochemical pActivity 5.17
- GRIN2B (glutamate ionotropic receptor NMDA type subunit 2B): biochemical pActivity 5.17
- GRIN2C (glutamate ionotropic receptor NMDA type subunit 2C): biochemical pActivity 5.17
- GRIN2D (glutamate ionotropic receptor NMDA type subunit 2D): biochemical pActivity 5.17
- GRIN3A (glutamate ionotropic receptor NMDA type subunit 3A): biochemical pActivity 5.17
- GRIN3B (glutamate ionotropic receptor NMDA type subunit 3B): biochemical pActivity 5.17
